# iron ion transmembrane transporter activity

Organism: Arabidopsis thaliana
Source: Gene Ontology annotations
Aspect: molecular function
Evidence codes: IBA biological aspect of ancestor; IEA electronic annotation; IGI genetic interaction; IMP mutant phenotype; TAS traceable author statement

Enables the transfer of iron (Fe) ions from one side of a membrane to the other.

Genes annotated directly (19):
- IREG3 (iron-regulated protein 3): enables, IEA
- IRT3 (iron regulated transporter 3): enables, IMP PMID:19210716
- MEB1 (vacuolar iron transporter (VIT) family protein): enables, IGI with SGD:S000004210 PMID:23166355; IBA
- AT4G27870 (Vacuolar iron transporter (VIT) family protein): enables, IBA
- IREG1 (iron regulated 1): enables, IEA
- AT1G21140 (Vacuolar iron transporter (VIT) family protein): enables, IMP PMID:25360591; IBA
- FRD3 (MATE efflux family protein): enables, IMP PMID:12172022
- AT1G76800 (Vacuolar iron transporter (VIT) family protein): enables, IMP PMID:25360591; IBA
- IREG2 (iron regulated 2): enables, IMP PMID:19861554; IEA
- AT3G25190 (Vacuolar iron transporter (VIT) family protein): enables, IMP PMID:25360591; IBA
- IRT2 (iron regulated transporter 2): enables, TAS PMID:11500563
- MEB2 (Vacuolar iron transporter (VIT) family protein): enables, IGI with SGD:S000004210 PMID:23166355; IBA
- AT2G30160 (Mitochondrial substrate carrier family protein): enables, IGI with AT1G07030 PMID:31850005; IGI with SGD:S000003669, SGD:S000005861 PMID:31850005
- AT1G07030 (Mitochondrial substrate carrier family protein): enables, IGI with SGD:S000003669, SGD:S000005861 PMID:31850005
- TIC21 (translocon at inner membrane of chloroplasts 21): enables, IGI with SGD:S000004662, SGD:S000004938 PMID:17337631; IBA
- AT3G43630 (Vacuolar iron transporter (VIT) family protein): enables, IBA
- IRT1 (iron-regulated transporter 1): enables, TAS PMID:10394943; TAS PMID:11500563; IGI with SGD:S000004662, SGD:S000004938 PMID:17337631
- NRAMP1 (natural resistance-associated macrophage protein 1): enables, IGI with SGD:S000004662, SGD:S000004938 PMID:10769179
- AT3G43660 (Vacuolar iron transporter (VIT) family protein): enables, IBA

Further genes annotated to more specific terms (4):
AT1G07025, AT4G27850, AT4G31040, VIT1

Identifier: GO:0005381
Synonyms: iron cation channel activity; iron channel activity; iron transporter activity; transmembrane iron ion permease activity; transmembrane iron permease activity
Parent terms: is a transition metal ion transmembrane transporter activity
Child terms with annotated genes: ferrous iron transmembrane transporter activity (5)
